Organism: Homo sapiens
Source: Enrichr library Enrichr Users Contributed Lists 2020
Set type: gene lists contributed by users
Resource: https://maayanlab.cloud/Enrichr

Genes (67):
- CHGA (chromogranin A)
- HPGD (15-hydroxyprostaglandin dehydrogenase)
- CAPN9 (calpain 9)
- SCGB2A2 (secretoglobin family 2A member 2)
- SPINK1 (serine peptidase inhibitor Kazal type 1)
- MLPH (melanophilin)
- SST (somatostatin)
- RASSF6 (Ras association domain family member 6)
- ADGRG2 (adhesion G protein-coupled receptor G2)
- SULT2A1 (sulfotransferase family 2A member 1)
- ABCC5 (ATP binding cassette subfamily C member 5)
- CYP2C18 (cytochrome P450 family 2 subfamily C member 18)
- ALDH3A1 (aldehyde dehydrogenase 3 family member A1)
- CAPN13 (calpain 13)
- ANXA10 (annexin A10)
- GKN1 (gastrokine 1)
- RAB27A (RAB27A, member RAS oncogene family)
- AKR7L (aldo-keto reductase family 7 like (gene/pseudogene))
- SCGB2A1 (secretoglobin family 2A member 1)
- CWH43 (cell wall biogenesis 43 C-terminal homolog)
- FBXL13 (F-box and leucine rich repeat protein 13)
- SUCLG2 (succinate-CoA ligase GDP-forming subunit beta)
- PXMP2 (peroxisomal membrane protein 2)
- CPA2 (carboxypeptidase A2)
- LYPD6B (LY6/PLAUR domain containing 6B)
- PLLP (plasmolipin)
- NRG4 (neuregulin 4)
- B3GNT6 (UDP-GlcNAc:betaGal beta-1,3-N-acetylglucosaminyltransferase 6)
- TFF1 (trefoil factor 1)
- ACER2 (alkaline ceramidase 2)
- FMO5 (flavin containing dimethylaniline monoxygenase 5)
- ANO5 (anoctamin 5)
- AKR7A3 (aldo-keto reductase family 7 member A3)
- AKR7A2 (aldo-keto reductase family 7 member A2)
- ERO1B (endoplasmic reticulum oxidoreductase 1 beta)
- TFF2 (trefoil factor 2)
- AKR1B10 (aldo-keto reductase family 1 member B10)
- PSCA (prostate stem cell antigen)
- RAB27B (RAB27B, member RAS oncogene family)
- PDIA2 (protein disulfide isomerase family A member 2)
- TFCP2L1 (transcription factor CP2 like 1)
- AQP4 (aquaporin 4)
- PSAPL1 (prosaposin like 1)
- MAL (mal, T cell differentiation protein (MAL blood group))
- VSIG1 (V-set and immunoglobulin domain containing 1)
- KRT20 (keratin 20)
- CTSE (cathepsin E)
- SYTL5 (synaptotagmin like 5)
- A4GNT (alpha-1,4-N-acetylglucosaminyltransferase)
- SOSTDC1 (sclerostin domain containing 1)
- ATP4B (ATPase H+/K+ transporting subunit beta)
- SULT1C2 (sulfotransferase family 1C member 2)
- AADAC (arylacetamide deacetylase)
- RPS6KA6 (ribosomal protein S6 kinase A6)
- AKR1B15 (aldo-keto reductase family 1 member B15)
- SLC60A1 (solute carrier family 60 member 1)
- RDH12 (retinol dehydrogenase 12)
- GALNT6 (polypeptide N-acetylgalactosaminyltransferase 6)
- FCGBP (Fc gamma binding protein)
- VSIG2 (V-set and immunoglobulin domain containing 2)
- PGC (progastricsin)
- PBLD (phenazine biosynthesis like protein domain containing)
- ALDH6A1 (aldehyde dehydrogenase 6 family member A1)
- RNASE1 (ribonuclease A family member 1, pancreatic)
- TESC (tescalcin)
- SELENBP1 (selenium binding protein 1)
- SYTL2 (synaptotagmin like 2)

Gene list: Significant gene list as a biomarker for Gastric cancer
